monoatomic cation transmembrane transport
Sus scrofa, Gene Ontology annotations

The process in which a monoatomic cation is transported across a membrane. Monatomic cations (also called simple cations) are positively charged ions consisting of exactly one atom.

Identifier: GO:0098655
Parent terms: is a monoatomic cation transport; is a monoatomic ion transmembrane transport
Child terms with annotated genes: cobalt ion transport (2); mercury ion transport (1); iron ion transmembrane transport (10); copper ion transmembrane transport (5); sodium ion transmembrane transport (137); cadmium ion transmembrane transport (4); calcium ion transmembrane transport (165); manganese ion transmembrane transport (6); zinc ion transmembrane transport (26); potassium ion transmembrane transport (155); proton transmembrane transport (131); silver ion transmembrane transport (1); magnesium ion transmembrane transport (20)
Aspect: biological process
Further genes annotated only to more specific terms: 514
Evidence codes: IBA biological aspect of ancestor; IEA electronic annotation

Genes annotated directly (3):
- TRPM1 (transient receptor potential cation channel subfamily M member 1): involved in, IBA; IEA
- TRPM4 (transient receptor potential cation channel subfamily M member 4): involved in, IBA; IEA
- TRPM5 (transient receptor potential cation channel subfamily M member 5): involved in, IBA; IEA

Genes annotated directly: involved in, IEA (52):
ABCC8, ANO10, AQP1, ATP13A2, ATP13A3, ATP13A4, ATP13A5, BEST2, CALHM1, CALHM2, CALHM3, CALHM4, CALHM5, CALHM6, CATSPER1, CATSPER2, CATSPER4, CNGA1, GRIN1, GRIN2A, GRIN2B, GRIN2C, GRIN2D, KCNU1, MCOLN1,
MCOLN2, MCOLN3, P2RX1, P2RX2, P2RX3, P2RX4, P2RX5, P2RX6, P2RX7, PIEZO1, PIEZO2, PKD2L1, ROMO1, SCN1A, SLC29A4, SLC30A10, SLC30A4, SLC30A6, SLC30A7, SLC30A9, SLC5A4, TMEM43, TMEM63A, TMEM63B, TMEM63C,
TRPM8, ZACN

Genes annotated directly: involved in, IBA (8):
CNGA2, CNGA3, CNGA4, CNGB1, CNGB3, TRPM3, TRPM6, TRPM7
